# carbohydrate phosphatase activity

Organism: Rattus norvegicus
Source: Gene Ontology annotations
Aspect: molecular function
Evidence codes: ISO sequence orthology; ISS sequence or structural similarity

Catalysis of the reaction: carbohydrate phosphate + H2O = carbohydrate + phosphate.

Genes annotated directly (1):
- Epm2a (EPM2A glucan phosphatase, laforin): enables, ISS; ISO

Further genes annotated to more specific terms (12):
- Fbp1 (fructose-bisphosphatase 1)
- Fbp2 (fructose-bisphosphatase 2)
- G6pc1 (glucose-6-phosphatase catalytic subunit 1)
- G6pc3 (glucose 6 phosphatase catalytic subunit 3)
- Impa1 (inositol monophosphatase 1)
- Impa2 (inositol monophosphatase 2)
- Pfkfb1 (6-phosphofructo-2-kinase/fructose-2,6-biphosphatase 1)
- Pfkfb2 (6-phosphofructo-2-kinase/fructose-2,6-biphosphatase 2)
- Pfkfb3 (6-phosphofructo-2-kinase/fructose-2,6-biphosphatase 3)
- Pfkfb4 (6-phosphofructo-2-kinase/fructose-2,6-biphosphatase 4)
- Pfkl (phosphofructokinase, liver type)
- Tigar (TP53 induced glycolysis regulatory phosphatase)

Identifier: GO:0019203
Parent terms: is a phosphatase activity
Child terms with annotated genes: sugar-phosphatase activity (12)
